# immune effector process

Organism: Xenopus tropicalis
Source: Gene Ontology annotations
Aspect: biological process
Evidence codes: IEA electronic annotation

Any process of the immune system that executes a component of an immune response. An effector immune process takes place after its activation.

Genes annotated directly (1):
- abl1 (ABL proto-oncogene 1, non-receptor tyrosine kinase): acts upstream of or within, IEA

Further genes annotated to more specific terms (75):
- batf (basic leucine zipper transcription factor, ATF-like)
- c1r (complement C1r)
- c1s (complement C1s)
- c2 (complement C2)
- c3 (complement C3)
- c4a (complement C4A (Rodgers blood group))
- c6 (complement C6, gene 1)
- c6.2 (complement C6, gene 2)
- c7 (complement C7)
- c8a (complement C8 alpha chain)
- c8b (complement C8 beta chain)
- c8g (complement component 8, gamma polypeptide)
- c9 (complement C9)
- cd19 (CD19 molecule)
- cfb (complement factor B)
- csf2rb (colony stimulating factor 2 receptor beta common subunit)
- cybc1 (cytochrome b-245 chaperone 1)
- dysf (dysferlin)
- eomes (eomesodermin)
- fcer1g (Fc epsilon receptor Ig)
- fcn1 (ficolin 1)
- fcn2 (ficolin 2)
- fcn2l (ficolin 2-like)
- fcn3.2 (ficolin 3 gene 2)
- gpr183.2 (G protein-coupled receptor 183, gene 2)
- il2rb (interleukin 2 receptor subunit beta)
- jagn1 (jagunal homolog 1)
- kars1 (lysyl-tRNA synthetase 1)
- LOC100124781 (ficolin-1)
- LOC100135349
- LOC100485312 (ficolin-2)
- LOC100485381 (ficolin-1-A-like)
- LOC100485478 (ficolin-1)
- LOC100489117
- LOC100489487 (perforin-1)
- LOC100492973
- LOC100493140 (perforin-1)
- LOC100493300 (perforin-1)
- LOC100493748 (ryncolin-1)
- LOC100495637 (ficolin-1-A-like)
- LOC100496379 (ficolin-1-B)
- LOC100496532 (ficolin-1-B)
- LOC100497570 (ficolin-1)
- LOC100497727 (ficolin-2)
- LOC100497914 (complement C3)
- LOC101731636 (ficolin-1-A-like)
- LOC101732506 (perforin-1)
- LOC101733070 (ficolin-1-B-like)
- LOC101733339 (ficolin-1-A)
- LOC101733452 (cytokine receptor common subunit beta)
- LOC101733516 (ryncolin-1)
- LOC101734149 (Ig heavy chain Mem5-like)
- LOC105947509 (ryncolin-1)
- LOC108647843 (ficolin-1-like)
- LOC116406427 (ficolin-1-A-like)
- LOC116406488 (ficolin-1-like)
- LOC116406577 (ficolin-1-B-like)
- LOC116411489 (ficolin-1-like)
- LOC448367 (ficolin-like)
- LOC594984 (ficolin-like)
- lyst (lysosomal trafficking regulator)
- masp1 (MBL associated serine protease 1)
- masp2 (MBL associated serine protease 2)
- MGC107780 (MGC107780 protein)
- MGC107908 (MGC107908 protein)
- MGC108470 (MGC108470 protein)
- msh2 (mutS homolog 2)
- prf1 (perforin 1)
- rab44 (RAB44, member RAS oncogene family)
- rnf168 (ring finger protein 168, E3 ubiquitin protein ligase)
- sanbr (SANT and BTB domain regulator of CSR)
- sbno2 (strawberry notch homolog 2)
- syk (spleen tyrosine kinase)
- tcim (transcriptional and immune response regulator)
- XB5734592 (uncharacterized XB5734592)

Identifier: GO:0002252
Parent terms: is a immune system process
Child terms with annotated genes: cell activation involved in immune response (12); leukocyte mediated immunity (20); respiratory burst involved in defense response (1); complement activation (47)
